# embryonic kidney cell line

Organism: Homo sapiens
Source: Harmonizome dataset TISSUES Text-mining Tissue Protein Expression Evidence Scores
Set type: tissue
Association: protein-tissue associations from automated text-mining of biomedical literature
Measurement: association by text-mining

Genes (1087):
ADCY2 ARRB2 TLR2 SCN5A LY96 GRK2 ARRB1 SLCO1B1 TRPC5 SCN4A GRIN2A HADHB TRPV1 TLR4 SLCO1B3 OPRM1 HADHA SRC BCKDHB SLCO2B1 CASR TRPA1 KCNA5 TRPC3 KCNJ11
P2RX2 SLC22A1 P2RX7 GRIN2B ABCC8 SLC35A2 KCNJ8 SLC22A8 JUN AKT1 CHRNA4 GRIA1 PLEK PTPN11 TRPC6 ADRB2 KCNE1 UGT2B7 SUCLG2 TLR1 KCNH2 ADRA1B MYD88 RYR2 TRPC4
SLC22A3 HTR3B KCNMA1 ORAI1 SCN3A ABCG2 GRM1 RGS4 LHCGR INSR GNAQ NAV1 SCN8A KCNQ1 CALM3 CALM2 CALM1 TRPV4 ANK1 CXCR2 ADRA1A TP53 GRIN3A GLB1 TLR6
CHRNE IKBKB KCNJ3 GRB2 UGT1A4 HTR3A TRPM8 UGT1A9 ABCC1 NFKBIA SLC22A4 IRS4 TRPC1 FSHR TRAF6 RBM10 KCNA4 INS KCNJ2 UGT1A8 TRAF1 UGT1A3 SLC22A7 CXCL8 HCN4
NMUR2 UGT1A5 DNAH8 UGT1A1 JAK2 TRAF3 PSEN1 GSTA4 CNGA3 UGT1A10 FN1 TNFRSF1A STIM1 KCNQ2 MAPK8 GRIN2C GSTA3 BEST1 GSTA2 PTPA TNF TLR5 ZHX2 RGS2 GSTA1
IFT54 KCNA1 TPP2 RAMP1 UGT1A7 CANX IRS1 PTH CACNA1H SLC26A3 PTPN1 SLC22A2 P2RX4 ABCC4 TLR8 PTPN12 CALCR CNOT10 PPIP5K2 TRPV5 PPM1J CASP3 IRF3 TCF3 ADCY6
TRADD RAB1B WT1 RYR1 PRKN CDC42 P2RX3 KCNE2 PTPRD PLD2 RAC3 SLC6A4 ABCB1 EXD3 RAC1 SEBOX TRPM3 TLR3 TMEM258 CCR5 RAPSN SLC22A5 PTPN3 IGF1 CRHR1
PSENEN ADAM10 IRAK1 GRIN2D PDZK1 NMUR1 RAMP3 SHANK1 TRPV3 NHERF1 RHO TRAF5 THPO GNG12 CALCRL ABCC2 MAP4K2 FPR2 KCNAB1 KCNJ12 ADRA1D COLQ CACNA1G ALG14 KNG1
CXCR1 PCDHA9 SLC47A1 GRIA4 TAAR1 HSPA4 HSP90AA1 DARS1 AGTR1 SLC22A15 STAT3 ATXN7L3 CFTR KCNK2 ATXN3 ZNF479 RAMP2 TRPM7 TEC GTF2A1L SSTR5 BACE1 TRHR MAPK3 AKAP8L
CARS1 PEDS1-UBE2V1 PEDS1 PDE4D ABCA1 GRM5 EGFR VDAC1 P2RX1 SSTR2 SLC22A13 SLC8A1 F2RL1 CAV1 DAXX DSTYK TSPAN15 B3GAT2 PTHLH TMEM165 CREB1 DNAI4 GRM4 TASOR2 APP
NPSR1 SCARB1 COX5A NANOGP1 GCNT4 NOD2 BDKRB1 PDE4A PLCB1 PTGIR TBXA2R KCNAB2 SLC52A3 TRAF2 NEDD4L FADD GRIN3B RELL1 NCSTN HCN2 PTPN6 OR4C6 EZR TDP1 CLCA1
NEK11 NLE1 TRPV6 MC4R SLC26A5 CCR1 TAP1 FOS OXSR1 CABP4 TRAK2 KBTBD2 CCL13 BAX CREB3 WNK4 FFAR1 SST NEDD4 CACNA1B GPD1L ALG13 AGER LPA CCR2
DVL1 AHRR UCN KCNA2 SSBP2 PSEN2 DECR1 STAB2 BCL2L1 KIT MPZL1 SGK1 TRIM69 CRK GCNT1 SPTLC1 MGAM GRWD1 OSGEP CNGB3 RFC1 IFNA4 TLR7 IGHV3-30 CYB561A3
TSHB CALCA CSK NR3C1 TLR9 CNR1 GCNT2 WNT3A TSG101 DDX39A ORAI3 P2RY2 TERT ZNF200 TMUB1 TRIM4 CTSB KCNA6 CCL3 PIK3AP1 MAPRE2 HNF4A CAV3 IRF7 HTATSF1
GRB10 PDIK1L PROS1 KCNN4 KCNB2 FYN WFS1 MAP3K5 SPTLC2 ESM1 SLC12A5 H6PD MBTPS1 BRWD1 MAP2K4 ETNPPL STAP1 SNX4 FAM8A1 KCNC1 LRRK2 LRIF1 RFC2 ABCG1 MTOR
GRIK2 SMARCC2 AKAP1 FURIN DLG1 OPRL1 NOD1 SIPA1L1 CCDC59 RABL6 SSTR3 GNA11 ARB2A GDF5 PLAU GYPC GSK3B CST9 GUCY2D RELA ASCC3 SLC31A1 RBCK1 LRR1 F9
PKD1 VPS26B RAB10 ABCC3 DEDD2 MCHR1 PSMC6 NECAB2 LGMN GINS1 SLC18A2 COBL SP100 TF REM2 HRAS NOXO1 UGT1A6 SLC1A1 MCHR2 SCN1B SLC24A1 SNTB1 LIG1 NDUFA2
TARP RGS7 KCNQ4 FXYD1 KISS1R ZNF263 PNOC CTCF NHERF4 PLN NPTXR REL RAPGEF3 STK35 CHMP4A VPS39 HTR3C GRIK1 SFMBT1 USP16 EGR1 AUP1 NTSR1 IGSF3 FPR1
PIP4K2A SLC26A9 SOCS3 GRK1 DBT PLG SCN1A RELT SLC10A2 KCNJ14 IL1B SLC6A1 TPMT NCOR1 CNGA1 CXADR EFNB1 GNA15 CALR MAPK14 PPP2CA CD40 NOTCH1 SPHK1 TAS2R30
GIT1 HTR3D HBG2 PTEN HNRNPH3 ITGA2 UBQLN1 CASP10 BDKRB2 DHFR CRH TJP1 SSTR4 CCL2 THBD PDLIM7 STX1A NTSR2 PTPN9 NAT14 PDE4B ZDHHC21 CASP8 LIG4 SREBF2
BIRC5 IFIT1 STAT1 RFX1 MTARC1 MCF2 HCN1 HTR3E ANKRD37 TMEM123 ARHGEF5 ADAP1 ARV1 MRPS15 EIF2S1 CLCA4 NMU RNF216 NOS3 FKBP4 PTDSS2 PLEKHA1 ARHGAP10 CNGA4 DRD2
GSTM2 CREB3L4 HDAC1 INHBE FFAR4 ALB TPH2 CUL1 RIPK1 RAB5A SH2D4A LCAT PLGLB1 SSTR1 YWHAB IGF1R VPS26A DLL1 KCNJ15 COX7B COMMD5 SLC12A4 TRIM31 ADM NR1I2
CLCA2 ACHE LDLR F10 AATF TIRAP MDM2 APMAP RPS6KB1 RB1 CAMLG RREB1 CD36 GHR HLCS HNRNPC NXF1 PSMD9 ZNF160 STK39 HSF2 CD81 TNKS2 PRRT2 ABCG4
HSPA8 MGRN1 E2F6 IL24 PXDNL GPRC6A LAMP1 RIPK4 DCANP1 ITGB3 SOCS2 CDK20 CERT1 NR1H4 PTPN18 ABCC12 NPHS1 BMP1 KCNJ4 H3-7 SLCO5A1 CBL TXNRD1 CLNS1A NFIA
PIAS4 LGALS4 H3-3B H3-3A CISH PDPK1 MC1R CD4 UGT2A1 HPSE HSD17B1P1 MMRN1 MSN SCARB2 EIF4E DDI2 MAP3K6 MRPS7 LTB4R NGF EFHD1 GRB14 ZXDC TBP SLC26A6
PPIG GRIA2 ILKAP GCGR PSMD10 GABRG2 PLAT CDKN1A RFC5 TXNIP SLC22A6 AP2S1 HNRNPM RAP2B TRPM4 TICAM2 FBXO25 MTMR3 SAR1A MRPL1 SCN2A PLEKHA2 CYSLTR2 MAP3K11 ID1
F3 TSC2 ARF3 PLCD1 NDUFB6 EIF2AK1 TSHR CDK2 C5AR1 SPC24 MAP2K6 MARCKS SRSF1 GPAT3 KCNU1 F2R SLC27A6 BPHL SLC7A1 EIF4EBP1 RFC3 CCNT1 SLC1A2 RPP38 ITPK1
MLNR ANO1 COL18A1 ARF6 DDX11L8 PEX5L P2RY14 PAK5 PAFAH1B3 PAFAH1B2 CHRM2 ACTB GP2 FHL2 RDX TAB2 RFC4 DUT GHSR HIF1A MYC ACO1 IFIT5 PPM1F SLC49A4
MARCKSL1 NFIC PXDN AQP6 NOXA1 NKAP SPHK2 ITGB8 NTF4 TXN LPL RPAIN MKNK1 CACNA1A UGT2B4 NPPA RBFOX1 SHANK2 ACTG1 TXNL1 SNCAIP ANK3 SLC39A14 SGK3 ADI1
F7 CHRNB3 SLC47A2 VBP1 GHRL HTT VAMP3 PTGER3 SLC6A6 NSF CASP9 KCNJ10 PPARG PPP2R5C YY1 PLCB4 DPP6 MAP3K1 ERVW-1 TOP1 PLA2R1 MRGPRX1 DCN RGS3 SREBF1
CHMP3 PXN IRS2 KCNJ5 COL7A1 TSPO RPL22 SLC37A1 RALB PRDX5 HSPBP1 HNRNPDL KCNJ16 TFRC NHERF2 KL GPHN MAP2K3 ITGB7 TGM2 PRMT8 DSEL DCTN2 CSPP1 PRM3
MST1 RDH5 MTM1 ANXA2 PRLR WNK1 SERPINA5 BAIAP2 CHRNG MYOC ZHX1 NR0B1 KLHL1 ZNF224 REN SLCO4A1 MBOAT7 RHBDF1 CNTNAP2 TNFSF10 SLC6A2 IGKV1-17 WNT5A IFIT2 ITGAV
F11 SPATA13 SULT1C2 SCN9A SLC10A6 DEPP1 PROCR THOP1 PDP1 FASLG SLC10A1 PCSK4 LAP3 HNRNPA1 IL6 HSPD1 TFAP2A TRPV2 RAE1 CXCL10 APH1A VHL RHOV HSD11B1 SLC41A1
LRG1 PKN1 CDK5 NOX3 RIC8B TOX SLC2A1 STK11 GNRHR AR CNGB1 TYR SP1 F2 NFIB PTGES3 ERBB2 PRNP MARVELD3 BMP7 GET3 DNMT3B STK26 SH3GL2 SPRY3
CLCN3 COX6A2 DNM2 CCR3 KDR RPS6KA1 RGS1 UNC5C BEX3 JAG2 PTS NNAT GADD45GIP1 E2F1 FRMD7 EXTL2 AKIP1 ESR1 CCNO F8 XIAP ITGB2 KCNA3 MC2R CHRNA6
KRAS CREBZF MC3R GRM2 TRPM1 ITPR1 PTDSS1 PRCC FYRD1 H2AC14 H2AC7 JAK1 KCNK10 H2AC12 QARS ADORA1 LIG3 CHPF H2AJ CD40LG CALHM1 NONO SETBP1 HRH3 EEF2K
PTGS2 MACROH2A2 PTGFRN VIP S1PR1 STC1 DLX2 RAB8A MECOM H2AC17 H2AB1 H2AB2 COX6A1 H2AZ2 AGO2 PARP1 PDC GPR39 H2AC11 PTGDR2 SH3GL3 PSMD4 CBLN1 SAMD4A ECRG4
HMOX1 RIGI TBC1D4 RTN4R GPR55 COX7A1 CDC37 ALPG ALPL ITGB1 FOLR2 ALPP EPHX2 SYNGR2 YRDC NXT1 ATP6AP2 H2AC8 H2AC4 BEST4 BACE2 GLUD2 APLP1 CDK6 AGRP
VDR PRAMEF10 NUCLEOLIN TMBIM6 CXCL12 RAC2 PEF1 POMC UBE2N HAX1 DEFB103B ASPNAT CHMP1A PNN AGPAT2 FGFR1 MAPKAPK2 AKAP13 CLIC2 PLA2G2D NAPSA AGXT2 NFAT5 KIF1C VTA1
TRH TRIM9 RDH8 SLC39A7 GPX8 CD44 DGUOK ADGRL1 NOCT NR3C2 RAG2 DCAF1 EAF2 ULK2 RALA ERP44 CDK9 SLC26A11 CSDE1 ABCA5 ESR2 PFKFB3 ACOT13 NALCN PCOLCE
HFE HDAC9 RAB7A NT5C HIPK1 PAX3 PARP10 PPM1G CRBN MITF CBARP SOX10 LRAT CAPN2 GDF9 CISD2 SNAI2 EDNRB ASPN EPHA3 HHAT CYB5A EDN3 FOLH1 TPD52
HOXC6 MLLT1 PTMS CXCR3 EFNA5 CXCL16 RPE65 CYP2E1 STK4 NTS LYST CYP3A4 CXCR5 RHD BCL2L11 IL6R HPS1 COL6A3 CXCL13 KLK3 RELB CYP1A1 MYH11 PTN MIER1
BSG GP1BA SQLE BCL2 RUNX1 BDNF PF4 S100B ITGA6 IGFBP3 FDFT1 APPL1 UBC FES RPS27A HSD17B1 IGFBP2 UBB ASS1 SHH ALPI MMP11 GPER1 ADORA2A HMGCR
GAPDH ELANE MME CHEK1 ANXA1 KLF10 POR MLX HLA-E TAC1 HAMP MACROH2A1
